Burning mouth syndrome type 3
Homo sapiens, Enrichr library Rare Diseases AutoRIF ARCHS4 Predictions

Set type: genes associated with a disease
Resource: https://amp.pharm.mssm.edu/geneshot/

Genes (200):
TMEM212, ALG14, FAM227A, ADGRE3, BCAS4, FPR1, AC156455.2, SLC9A4, ZNF891, GK5, OLA1P3, PCDHGA8, AP1M1, RP11-153M7.3, RASGRP4, ZNF382, CNGB1, CMB9-22P13.1, PLA2G4C, ZBTB8A, P2RX5-TAX1BP3, AP006285.2, PCDHA9, RPS6KA5, SLC35E3,
MANSC1, CEACAM3, NLRP12, ASB18, LILRA6, SLC26A8, HNRNPA1P54, STMN2, RP11-307A17.2, NEDD4, HINFP, CXCR2, ZNF713, ZNF506, RILPL1, INKA2, AP4S1, RP11-455G16.1, XKR4, AC018755.18, PGM5P2, ZNF556, OPA3, ORAI2, TCF23,
NIFKP4, ZNF774, ZNF688, TREML2, ZNF716, CA5A, ZNF674, IZUMO2, SCAND2P, MIPOL1, KCNJ15, CATSPERG, GTF2IP7, CTC-281F24.3, C5AR1, ADGRE2, PDE6A, HELB, HERC2P5, NPFFR1, SLC24A4, KB-1980E6.2, FBXO48, NIBAN3, PCDHA4,
C2orf81, ZNF292, DAPK2, ZBP1, GPR155, TRIM73, RP11-1016B18.1, FPR2, AP006285.1, RP11-2I17.1, RP11-111M22.2, SULT1B1, YIPF4, HBB, C4orf36, GABPB2, TMEM213, HBA2, ZNF70, PKD1L2, USHBP1, MOGAT3, CATSPERB, TMEM192, DAND5,
ZNF793, TRIM72, LILRA5, FAM221A, PGBD4, CCDC122, SAG, FBXL20, FCAR, ARL11, PTGIR, RPAP2, HTN1, GTF2IRD2, CLN5, ZNF493, MEFV, FFAR2, CDKL5, APOBEC3A, KCNG4, HCAR1, CYP4F3, GNRHR2, SFI1,
SIGLEC5, SPINK9, MCF2L2, AC073065.3, FAM228B, ADGRD2, MAP1B, ATP1A4, RP5-1000K24.2, LILRA2, ZNF471, RP11-229P13.2, ADAMTSL3, RP11-586D19.1, MTND4P30, RP11-15G8.1, TCEANC2, RP11-484L7.2, CCDC30, LRRC25, ZBTB8B, SIGLEC14, C5AR2, SLC25A45, AGO3,
MPV17L, SHOX, PEAK3, PCDHB1, SFT2D2, CTD-2521M24.4, RIMS2, TSLIG3C, RSKR, PDZD7, WDPCP, TNFRSF10C, PADI4, MMP25, NUGGC, OPRD1, LRRC36, SLC11A1, YWHAQP5, CCDC38, PLEKHM1P1, RP11-44F14.1, ACBD7, NFAM1, RP11-10O17.1,
ZBTB20, HERC2P8, PHOSPHO1, CSF2RA, OR7D2, LASP1NB, DISP2, C2orf92, RP1-34L19.1, CFAP97D1, ZNF8, KCNMB1, RP11-358L22.2, PLIN5, CTD-2554C21.2, ZNF383, CCNB3P1, ODF2L, SLC25A16, ZNF26, CATSPER2, RHD, FIMP1, CXCR1, MORN3
